Organism: Caenorhabditis elegans
Source: WormEnrichr library Coexpression Predicted GO Biological Process 2018
Set type: genes predicted for the term from their co-expression with genes already linked to it

Genes (171):
aat-5, abts-3, ace-2, acy-1, aex-3, asd-2, atgp-1, B0198.3, bar-1, blmp-1, bug-1, cab-1, camt-1, cca-1, ccb-1, cccp-1, cdk-14, cdka-1, ceh-18, cfi-1, cha-1, ckr-2, clip-1, cmk-1, cpna-5,
daf-12, daf-5, deb-1, dep-1, dgk-1, dlk-1, dop-5, dyc-1, dyn-1, eff-1, egl-10, egl-13, egl-15, egl-19, egl-2, egl-21, egl-30, egl-44, egl-8, eps-8, exc-5, exc-7, F10E7.9, F21D12.3, F43B10.1,
feh-1, frm-3, fut-8, gar-2, gar-3, gbb-1, gbb-2, glc-3, glr-5, gpa-7, gpcp-1, hda-4, hif-1, hlb-1, hlh-30, ida-1, jnk-1, jph-1, kcc-2, kin-1, kin-2, kin-29, kin-36, klu-1, let-756,
lgc-39, lin-14, lin-18, lin-2, madd-4, madf-9, marc-5, mbl-1, mca-2, mca-3, mec-1, mef-2, mgl-2, mlk-1, mrp-1, mup-2, myrf-1, ncx-4, nep-2, nhl-1, nhr-3, nkb-3, nlg-1, nlp-14, pat-12,
pat-2, pat-4, pde-4, pde-6, pdfr-1, plc-1, pry-1, ptb-1, ptl-1, ptp-3, qui-1, rab-3, rbf-1, rfip-1, rig-6, rimb-1, rrc-1, sad-1, saeg-1, sams-1, sem-4, slo-1, slo-2, snf-11, snt-4,
soc-2, sol-1, svh-5, syd-1, syg-1, tag-180, tag-343, tax-6, tbc-16, tmc-1, tom-1, tpa-1, trk-1, trp-2, twk-17, tyra-3, ubc-17, uig-1, unc-10, unc-103, unc-104, unc-13, unc-14, unc-15, unc-18,
unc-2, unc-25, unc-36, unc-41, unc-43, unc-49, unc-53, unc-58, unc-64, unc-68, unc-7, unc-73, unc-79, unc-80, unc-82, unc-83, unc-9, unc-96, zag-1, ZC190.4, zfh-2

Gene list: negative regulation of protein kinase C signaling (GO:0090038)
